GO term: endosomal vesicle fusion
Species: Bos taurus
Database: Gene Ontology annotations
Description: The homotypic fusion of endocytic vesicles to form or add to an early endosome.
Identifier: GO:0034058
Synonyms: endosome vesicle fusion
Parent terms: is a vesicle fusion
Aspect: biological process
Evidence codes: IBA biological aspect of ancestor; IEA electronic annotation

Genes annotated directly (1):
- TGFBRAP1 (transforming growth factor beta receptor associated protein 1): involved in, IEA; IBA

Genes annotated directly: involved in, IEA (5):
RAB4B RUFY1 VPS41 VPS4A VPS8
